Organism: Bos taurus
Source: Gene Ontology annotations
Aspect: biological process
Evidence codes: IBA biological aspect of ancestor; IEA electronic annotation; ISS sequence or structural similarity

Genes annotated directly (6):
- CD47 (CD47 molecule): involved in, IEA; IBA
- CITED2 (Cbp/p300 interacting transactivator with Glu/Asp rich carboxy-terminal domain 2): involved in, IEA
- FSTL3 (follistatin like 3): involved in, IEA
- NODAL (nodal growth differentiation factor): involved in, IEA
- PKP1 (plakophilin 1): involved in, IEA; ISS
- PKP3 (plakophilin 3): involved in, ISS; IEA

Genes annotated directly: involved in, ISS (4):
FUT6 FUT7 RNASE10 YWHAG

Further genes annotated to more specific terms (145):
BOLA-DQA2, F1MUR8, VNN1, FADD, KAT5, BOLA-DRA, ICOS, G5E5T5, RASGRP1, CCL5, IL12A, CD28, RHOH, TFRC, IL6, AMBRA1, AGER, TYK2, IGF2, CD81, SMAD7, AIF1, IL15, NLRP3, NOD2,
IGF1, CYRIB, FCHO1, HSPD1, DUSP10, LCK, TRAF6, STAT5A, RAG1, IL23A, FGA, PIK3R6, JAK2, CCDC88B, ALOX5, PYCARD, IL1A, PTPRC, IL2RA, SKAP1, BMI1, ITGB2, IL12B, BOLA-DRB3, NFAT5,
BOLA-DQB1, PTPN22, SHH, IRAK1, IL6ST, ST3GAL4, EMILIN2, PPP3CA, DPP4, PLAUR, ABL1, BOLA-DOA, CD3E, ZAP70, VSIR, PCK1, FBXO38, ADAM19, EPHA4, CARD11, EFNB2, ICOSLG, CD80, MMRN1, BRD2,
CD274, ANXA1, GCNT2, CD40LG, IL4I1, BOLA-DRB2, SART1, CD276, SELP, PODXL, CD5, NKAP, IGFBP2, RASAL3, NFKBIZ, EP300, BMP7, GLI3, ZP3, TNFSF9, IL1B, NCKAP1L, NR4A3, HSPH1, TNFSF14,
SIRPA, IL4, IL21, GCNT1, FGG, XBP1, VAV1, PTPRU, IL12RB1, RHOA, IHH, RELA, CD6, HHLA2, B2M, TGFB1, FOXP3, FOXO3, TNFSF11, PIEZO1, CD44, DENND6A, DOCK8, SELE, PLPP3,
FUT4, GATA3, A0A3Q1LT19, CD27, TNFSF4, ZBTB1, CHST2, ETS1, TNFRSF13C, CAV1, SOCS5, PTPN23, SOX12, IL7, STAT5B, SOCS1, F11R, TMIGD2, LEP, BOLA-DMB

GO term: positive regulation of cell-cell adhesion
Any process that activates or increases the rate or extent of cell adhesion to another cell.
Identifier: GO:0022409
Synonyms: up regulation of cell-cell adhesion; up-regulation of cell-cell adhesion; upregulation of cell-cell adhesion
Parent terms: is a regulation of cell-cell adhesion; is a positive regulation of cell adhesion
Regulates: positively regulates cell-cell adhesion
Child terms with annotated genes: positive regulation of cell-cell adhesion mediated by integrin (4); positive regulation of homotypic cell-cell adhesion (7); positive regulation of heterotypic cell-cell adhesion (9); positive regulation of leukocyte cell-cell adhesion (131); positive regulation of homophilic cell adhesion (1); positive regulation of cell-cell adhesion mediated by cadherin (4)
